PBX3 (PBX homeobox 3)
Homo sapiens, ChEA3 tissue library, retina

Content: genes co-expressed with the factor in samples of this tissue

Co-expressed genes (300):
DVL3, MYRF, NHERF1, SPNS3, PRMT6, IFTAP, SPG21, TMEM98, CD276, GPR143, REC8, SLC5A6, SPNS2, SLC45A2, TMEM255A, SOSTDC1, DUSP4, IL17RE, ZBED3, TPRN, MFRP, TRPC4, TYR, CDO1, NANOS1,
CBX3P7, RPRM, SERPINF2, BAIAP2, CYP27A1, ABHD4, GSX2, ST3GAL4, FADS2, GCA, CDK18, TNFRSF14, TMEM164, KLHDC8B, MITF, BTC, TMEM151A, LIPE, SFRP5, IL17RD, MAN2A1, RAB38, GTF3A, ENPP2, PLD5,
CERS1, TM7SF2, ECHDC3, COMMD6, SLC24A5, CDKN1C, UNC13D, LRRN2, IDH2, ACY1, ACOX2, PDPN, CA9, TMEM86A, SEMA4A, PI4K2A, DAAM2, OR51E2, CRISPLD1, TTLL4, TSPAN13, TBC1D14, CNIH1, VGLL4, ALDH3B1,
PRDM16, OCA2, TMEM64, ABCA2, RENBP, HACD1, TSPAN10, LGALS3BP, EPB41L4B, SLC13A3, SYTL3, PRSS33, DIPK1A, BAIAP2L2, TMEM125, TMEM139, SHISA5, SLC2A1, TEX2, SLC19A1, ZNF511-PRAP1, AGA, SLC4A2, LDHAL6EP, PLXNB1,
KATNA1, RP11-3K24.1, CLDN19, CD79B, FEZ2, ASB12, CYB5R2, LHFPL6, PLTP, REEP5, TCEA1P3, ESD, KCNQ4, MMS19, SOX10, ATRAID, PTK2B, GULP1, GYG2, PYGM, INPP5K, SLC7A8, SLC4A4, BMF, HIGD2A,
KLK11, AKT2, RTKN, TSPAN6, ZSWIM5P2, LRRC20, TRIM47, PHETA2, ITGB4, AC093787.1, ABR, DHRS3, SDC2, PMEL, ESPNL, TMEM205, NTNG1, PTH, APH1A, RASGEF1A, SULT1A2, SCARB1, SLC35D3, PSKH1, ARHGEF3,
ERMN, DENND1C, PRKCQ, ASPG, PLCD1, SMIM19, COL8A2, PPFIBP2, PRXL2A, NCOA4, PAK6, ABHD14B, ARL4A, CLCN2, RPL39P40, HACL2, AC007325.2, TMEM191B, CLTRN, CDH3, NAGLU, TMEM51, OSTC, GDF1, HORMAD2,
ATP13A1, FLRT3, SLC29A4, MYBPH, CLIC6, DELE1, TMEM60, C8orf88, ATP5PBP5, VPS18, CABCOCO1, SNRPGP3, RHOBTB2, TUBB4A, PLXNB3, CPVL, CYTL1, AC090505.5, LRCOL1, ANAPC13, DNAJC4, RP11-326A19.5, FCGRT, ARMC8P1, FAM86B2,
LINC03040, HSD17B2, ERF, CSF1R, RMI1, ITPKB, MPDU1, TSKU, PITPNA, HAND2, NCCRP1, BMP6, SLC16A14, CRB3, SLC2A12, STX8P1, PAK4, PIP5K1C, KRTCAP3, BMP7, PIGS, AQP11, DAD1, CCDC74A, CPZ,
H6PD, ENTPD8, GSTP1, EMILIN3, SMIM1, ADRA2C, TMEM179B, SMO, HLA-U, GSTK1, TBPL1, CARNS1, FAM178B, RLN2, SERPINE3, BDH2, TRIQK, TMEM88, PIK3R2, UPK3A, MTSS2, ZMYND15, SLC16A8, DHCR7, ABCB9,
NFE2L3P1, GPX7, PLXND1, SSR2, FAAH, SHBG, SIRT2, RPL37P15, DHRSX, DOK4, DESI2, ZDHHC1, RCCD1, HEXA, FOLR1, TBC1D13, MOCS1, NDUFB4, PGR, MGST2, CDHR5, XXBAC-BPG181B23.6, GBGT1, PEX11G, TMEM135,
SMARCE1P5, SERPINF1, ARNT2, C17orf107, STIM1, CSTB, SLC30A10, PLEKHG6, LCN12, TMEM109, DPP7, ADAMTSL4, ADSS1, COX4I2, TMEM147, ACTMAP, AC005682.6, RP11-137N23.1, LARGE2, DCPS, SPATA20, TSPAN15, AGPAT1, RFTN1, ZDHHC4
